GO term: rRNA (uridine-N3-)-methyltransferase activity
Species: Xenopus tropicalis
Database: Gene Ontology annotations
Description: Catalysis of the reaction: S-adenosyl-L-methionine + rRNA = S-adenosyl-L-homocysteine + rRNA containing N3-methyluridine.
Identifier: GO:0070042
Parent terms: is a N-methyltransferase activity; is a rRNA (uridine) methyltransferase activity
Aspect: molecular function
Evidence codes: IBA biological aspect of ancestor; IEA electronic annotation

Genes annotated directly (1):
- fdxacb1 (ferredoxin-fold anticodon binding domain containing 1): enables, IEA; IBA
